Gene list: GOMF_NODAL_BINDING
Species: Mus musculus
Database: MSigDB 2026.2.Mm, GO molecular function
Description: nodal binding
Exact source: GO:0038100

Members (5):
- Acvr1c (activin A receptor, type IC)
- Cfc1 (cryptic, EGF-CFC family member 1)
- Cripto (cripto, EGF-CFC family member)
- Dand5 (DAN domain family member 5, BMP antagonist)
- Lefty1 (left right determination factor 1)
